# ATP-dependent DNA/DNA annealing activity

Organism: Arabidopsis thaliana
Source: Gene Ontology annotations
Aspect: molecular function
Evidence codes: IBA biological aspect of ancestor

An ATP-dependent activity that facilitates the formation of a complementary double-stranded DNA molecule.

Genes annotated directly (2):
- AT5G07810 (SNF2 domain-containing protein / helicase domain-containing protein / HNH endonuclease domain-containing protein): enables, IBA
- CHR18 (chromatin remodeling factor18): enables, IBA

Identifier: GO:0036310
Synonyms: nucleoside-triphosphatase activity involved in DNA annealing
Parent terms: is a ATP-dependent activity, acting on DNA; is a DNA/DNA annealing activity
